PRMT1 (Homo sapiens): relations recorded in MSigDB transcription factor motif sets

PRMT1 has its expression controlled by E2F1; ESRRA; HIF1A; HNF4A; MAX; MAZ; MYC; MYCN; NR2F2; OR5I1; PAX4; SMAD1; SP1; ZIC1; ZIC2; ZIC3.